Organism: Saccharomyces cerevisiae S288C
Source: Saccharomyces Genome Database phenotype annotations

Genes whose perturbation gives this phenotype (1):
- SPE1 (ornithine decarboxylase SPE1): null, classical genetics, media lacking polyamines PMID:11154694

Phenotype: auxotrophy (putrescine)
Parent terms: is a auxotrophy
